Organism: Sus scrofa
Source: Gene Ontology annotations
Aspect: molecular function
Evidence codes: IEA electronic annotation

Genes annotated directly (1):
- ITPK1 (inositol-tetrakisphosphate 1-kinase): enables, IEA

GO term: inositol-1,3,4-trisphosphate 6-kinase activity
Catalysis of the reaction: 1D-myo-inositol 1,3,4-trisphosphate + ATP = 1D-myo-inositol 1,3,4,6-tetrakisphosphate + ADP + H+.
Identifier: GO:0052725
Synonyms: inositol 1,3,4-trisphosphate 6-kinase activity
Parent terms: is a inositol trisphosphate kinase activity
